FLI1 (part 2 of 3)
Homo sapiens, Harmonizome dataset ChEA Transcription Factor Targets

Fli-1 proto-oncogene, ETS transcription factor. This gene encodes a transcription factor containing an ETS DNA-binding domain. The gene can undergo a t(11;22)(q24;q12) translocation with the Ewing sarcoma gene on chromosome 22, which results in a fusion gene that is present in the majority of Ewing sarcoma cases. An acute lymphoblastic leukemia-associated t(4;11)(q21;q23) translocation involving this gene has also been identified. Alternative splicing results in multiple transcript variants. [provided by RefSeq, Aug 2012] (NCBI Entrez Gene Database, 2313)

Link: http://www.ncbi.nlm.nih.gov/gene/2313
Set type: transcription factor
Association: target gene-transcription factor associations from low-throughput or high-throughput transcription factor functional studies
Measurement: association by data aggregation

Genes, continued:
GPX1, ARHGAP25, TLR4, ATP9B, VPS4A, PFKM, ANKRD13D, C11orf71, ARPC5, MIR187, GALNS, MAGIX, PTDSS2, COL4A2, CEMIP, SNAP47, SLC67A2, SLC5A9, ATP6V1D, SH3BP5L, R3HCC1L, MIR147B, FAN1, PTPN4, METTL25B,
AOPEP, RPL5, ACTR3, DRC10, SMG1, ACKR4, EIF1AD, ADD1, LMNA, TMSB10, FOXJ3, CHURC1, PAIP2B, MCFD2, PCBP1, SLC44A3, HPCAL1, HNRNPA2B1, OR10V1, FBXW11, RUBCN, MED15, RPS27L, OR2AT4, PSMB1,
ASGR2, ZNF790, TONSL, C11orf58, SLC6A6, KCTD5, UGT1A6, MAP3K3, PDE4A, LINC00526, DLG2, RMND1, SIGIRR, UBXN4, NSUN5, CRYZ, FAM161A, TOM1, ITFG2, LOC145783, NLRC5, AADAC, DNAI3, RGS3, DHRS13,
BRWD1, WDR18, FABP6, ZNF335, ICOSLG, TMEM179B, TTYH3, KCTD1, LAS1L, CLCN6, ZNF552, MYPOP, SOCS3, COA8, MARF1, BAG5, NFAT5, KIF6, BAG6, HCST, SNX14, MAP4K1, TMCO6, MXRA8, NARS1,
ETFRF1, SPRED2, RPS27A, GID8, ZPBP2, MAP3K5, TRAPPC2L, ADAM19, SETD9, DHCR7, RAPGEF5, DCLRE1A, FTH1, TMEM167A, PDE10A, EEIG1, COL24A1, ATP10A, ARRDC2, USP12, UTP14A, INO80E, SUN3, ECSCR, ST6GALNAC6,
GTF2H1, SLC8A3, GTSE1, PSMD14, GPR6, CCNT2, THAP5, LINC00207, WWC1, KRABD4, PPM1F, HPS5, PAIP2, CRYBB1, TTTY18, RANBP17, SDF2, CSNK2A1, TGIF2, MED13L, OR1E2, SCLT1, DCTPP1, NRF1, MIR146B,
DRG2, EYA3, HIVEP1, AP3S2, RAMAC, SIPA1, C1orf174, SWI5, NDUFS7, PTGR2, MTA3, DCDC1, RPL30, TOMM22, CREBZF, LGALS12, SETD1A, PRKCE, ZNF207, BABAM2, DENND4A, PEX3, NDUFAF7, PLD3, UBR7,
MAD2L1, JAK2, CUTA, FANCF, WT1, GJA5, ICE1, UPF2, TXNDC12, METTL9, CD83, SPAG1, TBC1D10B, COX20, KBTBD8, PEX11B, GLI4, PIGU, FASTKD5, BTBD19, SNORD97, GALNT15, DSN1, DR1, RAB3IP,
TMEM94, MMACHC, POLI, S100B, ERMARD, FLT1, NR4A2, RUSC2, AKAP10, HAX1, ABCA3, NAP1L4, HNRNPA0, DDX19B, PIK3R4, SPOUT1, SPTY2D1, GNPDA2, TUBB1, SLX4IP, CRIPT, EIF3K, COMMD2, SLC43A2, LYN,
LINC01548, SETBP1, TMED4, GPATCH2L, HNRNPA1P10, LLPH, NADK, TECR, RACGAP1, LAMTOR5, DCAF8, SRRM1, BCAT2, ZNF75A, LIG1, SLC2A11, INHBC, CIMIP4, ACAD11, CX3CR1, LOC148709, DDIT3, SCO1, LIG4, ABCG1,
PCDH15, TNFRSF1A, BBS10, TSPAN5, CEBPZ, TAC4, CCDC38, RRS1, RPL15, SMC2, KPNA1, CLEC3B, CSMD1, NPTN, SMCR8, MIR611, SNURF, GTSE1-DT, RPL8, SRXN1, POFUT2, TNS1, SYNJ1, MDS2, PRX,
PHOSPHO2, LSM14B, EPC2, LOC113230, RSRC1, LOC100272217, MYOM2, PCMT1, C11orf24, CFAP65, ACTB, TMEM236, UBE3B, COMTD1, TRIM24, SCAMP3, VCAM1, FAH, ZNF26, TSLIG3A, SP2, OTUB1, SHC1, RAI1, ADNP,
MLPH, FAM20C, NDST1, PPHLN1, POLR2M, THUMPD3, STX1B, DCSTAMP, CABLES1, SUOX, RAN, POTEG, TNFSF14, HEG1, POLR3B, KATNA1, KLF3, SSTR3, TLNRD1, RPS3A, ARHGAP24, DTX2, TTC23L, CALHM2, COL6A1,
UBXN8, EXOSC3, FGF14, ZNF792, UTP3, DHX30, WDR48, KIF2C, LRRC49, PEBP4, TTTY3B, PWP1, ZBTB7A, GALNT10, IBA57, RNF149, PEX14, CNOT11, PPID, ADAT1, ZIK1, DDX5, MAPDA, PTTG1IP, ZNF333,
RALY, MANF, ZFYVE16, SLC18A2, RRP9, SCFD2, SLC7A5P2, XRCC2, EHD4, SLC45A4, SELENOK, SNRNP35, KLRD1, UTP11, TREML1, MYB, ZNF22-AS1, ZFP28, ARRDC1-AS1, STAG1, ILF3, CORO1C, APBB3, ERBIN, ATP2A3,
EEF1B2, LINC01816, GNS, TOR1A, TP53RK, MBNL1, PTP4A2, ASTL, MMP9, COQ9, GFM2, TNRC6C, WDR43, PHF23, POLR2E, HPSE2, TRIM2, PCNP, GRM2, CCDC30, GLE1, OR4D1, TECPR1, H2AC13, ADCY7,
NRXN2, SEPTIN11, GNG7, FAM124A, MYRIP, LIMD2, PIGB, SNHG20, GTF3C3, RPS7, NEMP1, MAPKAP1, CCDC33, ELAC2, MSRA, VPS39, TIMM10, CDH26, NDUFV2, DHX38, TRIP13, STPG4, ATG10, RICTOR, ZNF829,
HDDC2, ZNF629, MBTPS2, MYBL1, SLC16A3, KDM1B, REX1BD, ATP6V0E2, NHERF2, UNC5B, CLINT1, ZNF473, HCFC2, ELK3, HACD2, GFOD1, HNF4A, ADAMTS13, TIMCCP1, AIFM1, USP16, DUSP3, NBPF10, ACSBG1, SPATC1,
SRSF1, ARHGAP35, GYPC, VSIR, CCDC88C, OR6S1, FOXK2, MARK3, ACP2, CHCHD4, ARMC10, SLC31A1, CXorf65, CDC42, RPS21, NOP58, DNAAF10, CD14, CALU, ACOT8, DPP9, LYZL6, EMILIN1, ZBTB3, ZNF557,
ANKDD1A, NFATC1, IFNGR2, TOE1, ZNF416, COQ6, DNAH8, SLC25A14, BOLA3, PSMB4, CEACAM18, ZNF81, CCDC32, OGFR, TOP1MT, NINJ2, NEURL1B, SLC2A1, LY96, ABTB1, MYH9, PARVG, EPHB2, MIR124-3, KBTBD12,
PRR20A, LDB1, DENND4B, NKAP, ADPRS, ACTL8, SPRING1, MKS1, LOC91450, PPP4C, SULT1E1, PTGDS, ZDHHC19, CASTOR3P, SND1, SECTM1, CASP2, NME1-NME2, MPO, AP4B1, RHOQ, ADGRA1, ZNF287, UBL7, LOXL1,
NIPBL, C2orf42, YIF1B, FTL, CRYAA, LOC374443, MAK16, PYM1, COX7C, LRCH1, NPR3, CHRM3, AXDND1, ARL6IP1, NT5DC3, ITGA5, NDUFS5, WIPI2, BAGE2, UBC, LDAH, MRO, PIM3, EDEM2, ASAH2B,
GNPAT, PLXNB2, KRT17, ASCL3, DUSP16, NKIRAS1, NOC2L, ZNF706, RNGTT, DHRS3, GP9, ZNF213, ITPR3, SPTBN4, NUP107, LYSET, GRK6, PRP4K, RFX7, FUT8, UQCC6, NEK3, NDUFAB1, CELSR2, VAV2,
NLK, GNAI2, CEP76, SNORD37, NDUFA2, NSMCE1, WASL, ODF4, PPM1B, LINC00313, ZNF524, HNRNPK, RBFOX1, ZNF567, FYB1, JAG2, MYNN, FHL3, PBX1, ADAM17, ANAPC10, RBM19, TPRA1, STOM, PHACTR1,
TSPY4, HSD17B12, PADI4, SPATA6, VWF, UBA52, ADK, LINC00589, USP39, CNOT10, CFAP43, WDR11, CNNM3, VPS25, WNT10A, PYGO2, GSPT2, TSPAN4, ZNF35, INF2, PARP4, H1-2, TRIO, RNF216P1, S1PR4,
LINC01565, RANBP9, OFD1, RNF122, ATIC, NTPCR, UGGT2, TMEM71, PFN1, TCAIM, UXS1, GON4L, PADI1, ARIH2, P2RY6, MIRLET7A1, GATD3, FOXP4, HES6, KIFC1, OSGEPL1, TECPR2, CALM1, BRCA2, EXOC8,
UBE2B, MAFK, TXNDC2, LINGO3, GET1, TOMM20, GLB1L, PGPEP1, RASAL3, FAM114A2, FGFR4, VCPIP1, ZNF546, PXMP2, AQP2, PAPOLB, CWF19L2, PPP3CA, METTL2B, ARMC7, COPE, ABL1, CD226, GABPB1, CLSTN3,
BCKDK, MYCBP2, SLC4A1AP, ABRAXAS2, HAUS6, AGGF1, VMA22, GRAMD4, FBXL2, CDK2AP1, CCDC148, AHCTF1, WDR5, AHSG, TXN2, SNRNP200, NAPG, GCLC, TNS3, AKR1A1, NXT1, MEF2D, KIAA0753, IFRD1, KIAA0319L,
MTX3, EMID1, ZKSCAN4, ALOX5, DYNLRB1, GFM1, RTCA, CSF1R, H4C9, BEX3, INTS4, HOMER1, IFT74, KDM5B, KLF10, TNN, NAA80, UCKL1, APLP2, ATP7B, PRKN, ACACA, PVALB, C10orf88, CMTM7,
EMC10, CREB3L2, SMIM7, PTPN23, MTFR1, GSTCD, SPRY1, HS6ST1, DCTD, DIRC3, THOC3, NCDN, GHR, SLC38A1, CCT6B, COG7, RANGAP1, MAP1S, NOTCH2NLA, SNAPC5, STAT2, DCAF12, STAT3, COG3, MON1B,
SAA3P, ALG10, NFIB, SERPINE1, DBNL, KLHDC4, PHF14, TSKU, ZSCAN9, ARHGDIB, SPIRE1, IL6ST, CFAP126, SLC43A3, DMBX1, HDGFL2, GIPR, RAF1, ITGA4, LINC00324, BID, MUC6, GNA13, ARRB1, LMO1,
MED20, CCDC9B, BIN2, SLC2A3, RHOF, PDZD8, TARP, TRAPPC4, TMED7-TICAM2, SCOC, JUN, SERPINB12, SRFBP1, CCR7, ELF1, AFAP1, KANSL3, EFNA5, PDSS2, CHODL, VPS53, CDC37L1, TMEM108, CDK4, PFKP,
DDOST, CELA1, HNRNPH1, CSRNP1, NFATC2IP, VTI1A, CHLSN, POLR2K, RPL37, IL1B, DOCK5, AMACR, TXNRD1, OTUD5, CRTAC1, RARRES1, H2BC12, FILIP1, PRAMEF8, CPLX2, TRNT1, TRUB2, LSM7, TMEM267, SUCNR1,
ACD, MYL10, HYDIN, URM1, ZCWPW1, LDLRAD3, GPR183, CDT1, LRRC61, EVL, ERP44, IGF1, COL6A2, ZNF639, TREX1, LINC00319, PDIA6, ITPA, CDH24, B3GALNT2, BABAM1, SRRT, NF1, EIF5A2, C19orf38,
TIGD4, TAF12, TMEM115, ARAP1, PHACTR3, INSR, OSGEP, CLYBL, ITGAL, ZSWIM7, TSLIG2, TRIR, RAB30, PLOD3, CPNE1, LOC653653, NFKB1, PEF1, C1S, USP40, FIS1, DIMT1, FKBP14, CCDC25, TOP2A,
MADD, MYL12B, CAMTA2, ZNF225, CSNK1G2, PRDM15, PRKAG1, FAM193A, AZIN1, CSK, SNORA54, MSANTD2, ITPRIP, GRWD1, CDC50A, TMCO1, B3GAT3, ZFP64, MAPK13, TM2D1, PRKAA1, CRYGN, LEMD1, UBASH3A, CENPQ,
DLG4, REEP2, ROPN1L, SYT6, VDAC3, TSLIG3B, DENND2A, CYP19A1, TASP1, SERTAD2, ZNF32, THADA, GALR3, RNASE3, DTNBP1, ANXA4, POLN, NCRUPAR, NME7, BCL11A, PPIAL4F, C6orf120, MGA, OGT, CRTC3,
SLC25A40, CRIM1, ATAD1, HDAC10, RUVBL1, COX6A1, STK35, XYLT2, SNU13, AP2S1, SYCN, DHTKD1, TRPM3, INTS9, LRRC46, PTS, LHX5, SLC25A10, SDHD, GIMAP1, HNRNPF, LMNB2, RBM25, BTK, CD81,
LCP2, TAF7, TMEM209, KIAA0513, GNAI1, COPS8, ADAMTS6, HIVEP3, OSCAR, TK2, TMEM92, RAPGEF1, MRPL1, DHX33, SNRPD1, ATP8A1, NKPD1, SLC39A9, SLC68A1, CUL7, RHCG, SSTR2, NHLRC2, DUSP5, PSMD4,
SPG7, RUNDC3A, NUDT12, AGAP2, PDAP1, GLYATL1, MDH2, CHRNB3, IARS1, PLXND1, SUMF2, GTF3C2, DNAJB2, SETD4, SLC26A2, ZNRD2, SYAP1, HNRNPA1, USF1, FBXL4, RCN2, SNRNP40, DUSP19, ARHGEF2, HIF1AN,
USP20, ASPRV1, HTR3C, C19orf47, ZNF579, DLX3, ABHD4, GRIK1, APC, SNAP23, CRTC2, SMNDC1, MORC2, METTL15, MTBP, TRAF3IP3, COPG1, CACNA2D4, RPP38-DT, CYP46A1, H1-3, PPP6R2, CEP43, ABHD17A, ANKRA2,
ZBTB10, KLF5, BIRC6, MTFR1L, DCAF6, ABRA, TARS2, CTNNB1, TLE4, CLIP2, GLA, SIRT1, ZNF530, LOC100133091, RPS10, PPFIA3, IGSF22, ZFYVE9, KIAA1958, DLC1, TNFAIP6, CASS4, SREK1, ZBED8L, CBFA2T3,
HDAC9, ZNF286A, H4C8, AUTS2, PKD1L2, ZNF263, C1orf50, LRRC8A, TRIM25, TAF13, GRIN1, LYRM1, TIPE3, C11ORF48, TYW5, GSG1, ANGPT1, TRPC2, KBTBD11, ZC3H4, NFE2L2, RAP2C, CHST12, GOLGA1, IRX2,
VAC14, C9orf163, CATSPER1, SIRT4, NCBP1, DDX55, SLC7A5, BCL10, C6orf62, NBL1, ANO6, PNLDC1, TANGO2, HAUS8, SCAI, COQ4, KIF1C, DMRTA2, FAM120B, PTDSS1, PICALM, TSNAX, LACTB, ANTXR2, PPM1H,
VAV1, RPL18AP3, PIGF, SNORA28, CCDC87, NUP214, PDCD1, SH2B3, TANK, ZDBF2, ERLIN2, RNF126P1, DNMT3A, HEXIM1, MKLN1, COL25A1, CCDC57, TNIP3, BMP8A, ATP13A1, PRR4, MFHAS1, TRIM59, GSC2, SPACA7,
RUNX1T1, DGLUCY, GBX1, PQBP1, MEF2B, RAB31, RNASEK, LINC02897, SOX1, TRAPPC2B, ZNF512B, SLC6A12, SF3B6, ELK4, DRAXIN, MAX, HEXA-AS1, CCDC77, PTPRU, SEC24A, SMIM8, H3C1, KRI1, OR56B1, ZNF678,
GNAT3, RHPN1, NMRAL1, OCRL, UBP1, HECA, OR2B6, CDKAL1, MGST2, MRPL44, ANKRD12, RPLP1, OR2V1, RUFY4, RPL22L1, JADE2, TMEM164, EIF5, PHF12, MBD3L1, CDK10, BTBD18, ITFG1, CLCN2, ZSCAN31,
RRM2B, FRMD3, IMMT, RNF167, ZNF485, CSF1, ZBTB11, TTLL1, MAPK1IP1L, HDLBP, MDGA2, MUM1, CENPL, DECR1, KLHDC2, REV3L, LTBP1, OAS2, CACNA1A, RABEP2, TAX1BP1, SNRPC, GRPEL2, PTPRJ, DNAJC5,
KRR1, MIR142, CLDND2, SERPINE3, PSMD1, HS1BP3, DNM1, SCN4A, ARL5B, LMAN2, ATP5PF, KAZALD1, MMEL1, GAPVD1, GNA12, TNFAIP3, PDZD11, SUGCT, GRAP2, TAL1, TMPRSS13, SHROOM2, ENTPD6, TIMCC, COA4,
FOXO1, CENPT, CPSF3, ENO1, AQP12B, UFL1, P2RX7, KCNIP2, ESYT1, AIM2, GGTA1P, CCL5, PKHD1, FUNDC2, TSTD2, ICAM2, CIAO2B, NLRP11, MGRN1, ADAMTSL3, SEC11A, RPL18, MMAB, TEX261, PI4KA,
PARS2, ACTR3C, ITGA3, MTHFD1L, CLRN3, SH2D3C, OSTF1, MICOS13, TMEM123, LRP8, AP4E1, RAD9B, CARINH, ARF4, ZNF2, LOC728613, FRG1, PNISR, IDI1, PTPRN, KDM4C, OPTC, HTR5A, PLCL2, WDR4,
BRK1, CDC42SE2, SNIP1, KLC1, FSIP1, NXPE3, GOLGA5, GAS2L3, VPS50, ZNF114, PDZRN3, PHF20, ASH2L, MALSU1, APPL2, SDHA, LSM3, MYO1F, NRXN3, SIRT6, OCEL1, PPP1R12C, ZNF761, IRGQ, PAPOLG,
GPN2, DUSP1, RAPGEF4, MED14, SASH1, SREK1IP1, NEIL2, ZNF716, SLC52A1, ZNF256, MTCL2, CAPN10, THAP2, PARP11, STARD13, FAM111A, SP6, METTL17, FAM41C, TFCP2, PXT1, ITGA11, ATG101, LINC00114, PHF21B,
HENMT1, CYREN, MYL4, NDRG1, AP2B1, TMEM161B, NIT1, MAP3K1, SRP19, IK, TMEM60, DMAC1, RGS10, MED10, LSM5, FLYWCH2, IFFO1, ADAM6, MRPL27, MRPS10, MIDEAS, PRMT6, ETV3, MAP4K3, CMBL,
PDSS1, KLHDC3, ZBTB24, CNRIP1, BET1L, SUZ12P1, SCARNA1, TTC9C, RAB11FIP3, PCDH8, ZNF469, ITGAE, CHMP7, WDR45B, PTMA, STPG2, CEP63, TAPBPL, TMEM87B, CD1C, ZBTB2, PLXDC2, IGSF8, ZNF7, SMYD3,
SLC17A5, MC1R, AMOTL2, ENG, TRIM41, MAP7, TNRC6B, PUM3, CASC2, CHRNE, C1GALT1C1, SLC6A2, EIF1, RAB18, LCOR, SPSB1, WDR44, CEACAM8, DEF6, AKIRIN1, MRPL23, KLHL22, CDKL1, MRPL45, PPP1R3B,
RGS9, CAPZA1, ZNF169, CHKA, NOP53, LOC645752, TAF2, ICAM5, SF3A3, DHDDS, EIF4ENIF1, ZNF22, PACC1, CFAP410, COLEC11, DBF4, CCDC68, MUC13, RPL3, MPC2, CDHR4, LEMD3, NUP54, ARPC3, LOC115110,
NONO, SZRD1, MYD88, SNORA14B, YME1L1, ZNF318, ZP3, CABCOCO1, GUCY2EP, TIMM29, RNF8, NUP210, SGPP2, BBS9, CCT3, GAK, CDK2AP2, TKFC, POLR3D, CCR1, CARF, UQCRH, NIPAL3, TOP3A, RPF2,
ZC3H18, GZMB, CDC42BPA, WRNIP1, LRPAP1, ZDHHC7, QNG1, GPR20, DPM3, PRIMPOL, FKRP, C1orf216, CXCL14, H3-5, STAT5A, LOC642852, ISL2, STAM2, PRPF38A, NCBP2, GP6, TUBA1B, BLMH, APBA2, MLX,
PARP6, GIT2, VGLL4, TYW1, TSPAN9, MAB21L4, FBXO21, DOHH, EMC3, NUDCD3, CBX8, PSEN2, EGR2, LYPD5, RASGRP2, PLEKHA6, TAGLN2, ICAM1, TAF15, SREBF2, RNF4, TXNDC8, NMI, ABCA17P, ARTN,
PIK3R1, PPP1R9B, ASB13, PRRG2, AGO3, INTS13, TACC3, RAB3GAP2, ASIC4, E2F6, ZNF674, ZNF865, F2RL2, GRB10, SVOP, UBXN7, JDP2, CCDC28B, IMPA1, FAHD1, SIGLECL1, ERLEC1, SBNO1, TOGARAM1, MORN1,
UPK3A, PNOC, MOCS3, C18ORF21, UBA2, TIPE2, UNC13D, RADIL, DYNLT2, LOC100190940, SNORD87, L3MBTL2, RHOBTB3, PYCR3, ZNF8, PTPN2, FAM111B, SYT15, PAPOLA, CARD19, MIAT, TRMT112, MFAP1, PLEKHG3, EHD1,
UBE2Q1, KLHL3, POLR1E, ADAMTS7, TMEM88, FAIM2, SCPEP1, BAALC, PIK3CD, PSMA3-AS1, RER1, PALB2, DDI1, RNASEL, LRIG2, STX4, CNMD, C3, DNAJC2, GTF2H5, STX12, RPS19BP1, WDFY4, MUTYH, AZIN2,
MOCS1, SH3KBP1, PDF, TMEM69, TUBB4A, DDX19A, GLT8D1, OPHN1, ZNF267, PEAK3, OIT3, ATG5, BCAS2, RCN1, TNPO3, MED17, ELFN1, BRI3, CXCR2P1, YIPF2, COL6A5, TPPP, CDK11B, DOCK8-AS1, NFXL1,
LSM4, FUT1, STXBP3, KDM8, DIP2C, FANK1, ECD, SENP2, PIP5K1C, ZKSCAN2, S100A6, INPP4B, ANXA2R, SHOC2, ZDHHC5, CNNM2, CPAMD8, RHEB, SF3A2, SDHAP1, LOC642502, MFF, MTX2, LYL1, IPO7,
SEPTIN10, WDR25, LIN7C, GPR12, IGFBP7, RUNX3, MAGED2, ZNF470, ZNF219, CD82, C19orf53, RNASE6, PTER, ARL9, ASB6, ATF1, PLEKHG2, SKIC3, SEC14L1, NT5M, NFE2L1, IQCC, NOC3L, SLC35B3, NDFIP2,
OR6K2, N4BP2L2, ZNF689, FOSB, XPNPEP3, GPT2, TXNL4A, EIPR1, ESRP2, SULT6B1, FBXO10, RAB24, TAF1B, ADAMTS2, MXD3, DMTF1, SMC5, LRRC74A, PLAGL1, ACIN1, MRPS35, ITPKC, PEX7, RHBDL3, MEA1,
ST3GAL5, TMIE, IQGAP3, DEFB115, OR4D11, RPL41, USP24, TSPYL1, PHB2, TTF1, CLPTM1, GAPDH, PSME3, MIRLET7G, MRPL40, OARD1, TMEM86B, MAPK1, SLITRK2, H4C6, DPP8, RALGAPA1, MIR557, ZNF528, IPO4,
CLMB, KDM2A, GOLM2, GNRH2, TAF11, ADAMTS10, NR1H3, YJU2B, NINJ1, WEE1, CYP4A22, DNAJA1, SLC41A3, GTF3C1, PDCD11, CD6, ELOA, PHKG2, RPL24, GTF2H4, POMT1, ANO8, PTK2, FAF2, KLHL20,
DCAF13, MIR7-2, SP140, RANBP1, SPOP, DENND3, PDIA5, MRPL51, AIP, ERI1, BMPR1B, TAP2, CRBN, SUGP2, TBC1D15, ZNF710, ALG3, TARBP2, ZNF683, SLC35B2, POU4F3, PCMTD2, TRNP1, NRGN, NECTIN1,
DARS1, RFWD3, VTA1, ENTREP1, MARCHF8, MCRS1, DDIAS, ZMAT4, FKBP1A, CYFIP2, TM4SF1, MYO9B, RCBTB2, MRPS31, IMPDH2, TERF2IP, MKI67, RAC2, FAM86B2, SCAF8, UQCRFS1, ELAVL1, ATF6B, CCDC22, KIF13A,
SPAG8, MRPL24, KCNG3, SFT2D3, FAU, LOC283332, TNFRSF1B, SLC9A1, PLCG2, CHIC2, MTMR2, SLC35E1, NOS3, CCNJL, BAGE, NFYB, COX18, DOP1A, SEZ6L, TMEM131L, MAL, EBF1, AHRR, H2BC5, ERF,
FNBP4, GSK3A, RSL24D1, IFNA14, GINS2, NQO2, PF4, LENG1, UBA5, IMPA2, SNAI2, RAB5IF, CCP110, ARL5C, ALKBH2, ZNF548, HIRIP3, ZNF784, FGFR1OP2, HAVCR2, LRWD1, WASF2, ESAM, WDR53, PHF5A,
CMTM3, ARL8B, MARCHF1, MYH7, SOCS7, APRT, MPHOSPH10, CHPF2, EBNA1BP2, BRIX1, PSME3IP1, PDGFB, REXO4, KIF20B, RNU7-1, E2F3, TBC1D22B, ALG10B, UNC45A, VPS35L, ZNF343, AQR, MTG1, CATSPERD, LINC00588,
DNAI7, CLCN3, DNAJC17, KNSTRN, USP19, NRROS, DNAJC15, PCGF1, EPN1, PHYH, FCER1G, NCAPD3, CHCHD6, LPAR1, TUBA8, RPGR, WDR90, ATP6V0A2, ZNF586, DAD1, RABIF, NDUFS1, MTTP, KCTD20, KDM5C,
CCDC163, CEP104, ZFP36L1, WDR13, ZNF684, LIPT1, DACT3, PSTPIP2, CNTNAP2, GPX2, GIMAP5, GLRX5, DBI, MAPK8, TP53, HJURP, CCDC50, NUPR1, ZNF445, SLC26A11, AP2A1, TRA2B, PROK2, PDE6D, ZMYND10,
TRIP10, TMA7, MAML1, TMEM250, COMMD10, NSUN4, GGT3P, LMO2, UNC13B, UQCRC1, INVS, TPGS1, ST7, SNRPD3, ANKRD17, LGALS1, CD1D, TNNT1, COMMD9, HSD17B2, CCL27, MRPL39, SLC25A37, DDRGK1, GNB4,
SMIM15, SAMD4A, PCM1, GOLGA3, TRAPPC13, RDH13, BCL2L1, OTOS, LOC100133331, MIR570, FMNL3, TMEM120B, FBXL19-AS1, ZNF646, BTG1, ADCK5, CERS6, INPP5D, ZNF383, KIF2A, ARRDC5, ZAP70, EN1, YIPF5, SYNGAP1,
RPS9, EGLN1, NCSTN, C3orf38, MEIOC, BROX, PLCH1, ARK2N, DNAJC1, SNRPG, PRKDC, MAP1LC3B2, ASB1, MYEOV, ZNF561, UTP23, MTF1, MINK1, NDUFA10, OXNAD1, SURF4, SFRP4, CCDC102B, PRRT2, MRTFA,
GPR141, HDIP1, WFDC3, ZNF668, STT3A, DPP6, TMEM208, TNFRSF21, USP14, BTN3A2, PLPBP, CMIP, RAP1GAP, CERS4, MXI1, HEXA, ANAPC15, ACOXL, HNRNPLL, DDX46, KRT8, C16orf46, RPL27A, MED6, NDUFA12,
NPAP1, NOSIP, CEP83, CREM, SS18L2, SMARCA4, RBM3, CHMP1B, CPEB2, MRPL47, CRY2, RUFY2, BSPH1, LINC00523, SORCS2, SERPINH1, FRY, RBX1, DTD2, PKP4, LCP1, NRDC, LOC100133050, TIMP1, BORCS6,
AZI2, MED11, ZRANB2, E2F8, CNDP2, SLC38A3, RNASET2, TRAF7, BIVM, IDI2-AS1, CDC26, SOX5, PCDHGC4, ADGRG1, PRSS38, BCCIP, GCNT3, LRRIQ3, CTNND2, STIL, CCDC8, INTS5, ZC3H13, TDP1, RPS6KB2,
MIR17HG, DNAJC11, CDK5, AP3M2, MYLIP, VSX1, SGIP1, OAF, PRPF18, IMP4, GABPB2, SFMBT1, CEP72, VRK3, CD46, MIR202, RASGEF1B, ACBD5, LYRM7, ATAD2B, SMARCC1, MAPK12, LOC493754, PSMB10, MVB12A,
DCTN2, TRIM62, ZBTB43, ELF2, TCHHL1, CAMTA1, RFC4, PRDX6, PPP1R14B, FLOT2, CIMIP5, H4C13, RPL36, C14orf180, USO1, RAD51B, SLC30A9, HNRNPUL2, GPSM1, DNM1P35, PMS2P3, CEP350, SNORA31, DHX34, FASTKD4,
LINC01599, TFF3, ZKSCAN3, ALKBH8, CCDC71, CSNK2B, STK25, SPA17, KDM3A, ENY2, RPL27, FBXL19, FAM76B, ZNF462, PPBPP2, NR1H4, GABPB1-IT1, ZNF529, JOSD2, ADGRL1, ZBTB7C, SLC6A13, ECHDC2, RPH3AL, CDK5R2,
CENPU, PRICKLE2, PABPC1, SEPSECS, LDHA, GCSAML, SPIN1, TMEM11, ZNF274, CNTN2, SLC25A15, MIR145, HEPACAM, LYPD4, SLC33A2, CIAO1, BBLN, HIP1, C4orf33, DDX47, APH1A, MLXIP, LIPE, CBX4, TRMT10B,
TMEM39B, CDCP2, DAP, MIPEP, CRYGS, TMEM184A, VAV3, CD84, TBC1D8, LOC145837, KCTD7, ENOPH1, ANKRD36, PCBP3, XRCC5, SRSF4, PHAX, PRDM2, ATP6V1E1, ELOC, FGFBP3, PCBD2, PPM1G, RAB6B, XPOT,
INPP5F, FARS2, OR2W3, PEX2, TRIB1, CAPRIN2, COG6, MRPS14, NOL8, MAGEH1, SPRTN, CCR2, CXXC1, FAM171B, PRR25, SEMA7A, ASF1B, UBE2L3, ZFP1, SIRPG, PDRG1, FAM157A, FBXO36, RAB4B, CAPRIN1,
ABHD10, SLC20A2, CLSPN, CGRRF1, CD3D, TEKT5, BLVRB, CASP3, ACY3, DPM2, MIR150, EIF2S2, NMNAT1, SASS6, BEGAIN, ZNF112, LY6H, TATDN3, HIGD2A, RTL3, CUL4A, ZNF827, SKA1, TPP2, H2BC6,
DTWD1, EXOSC5, BECN1, GPRIN2, ATRIP, IL1RAPL1, FCGRT, TATDN1, XPNPEP1, RPUSD2, MTPN, ZNF275, POC1B, PYROXD2, PSD4, ZNF235, TET3, SFXN3, UBAP2, ZNF24, ZNF787, CCDC171, PI4K2A, FRS2, TFPT
